Organism: Homo sapiens
Source: Enrichr library BioPlex 2017
Set type: proteins that physically interact with the named protein or belong to its complex
Resource: http://bioplex.hms.harvard.edu/

Genes (32):
AIDA ANKRD27 CHUK CUEDC1 DCPH1 DENR FBXW11 GNG5 GNPNAT1 HIF1AN MCTS1 NFKB1 NFKB2 NFKBIB NME2P1 OGDHL PLS1 POLR2A POLRMT PPP1R9A PRTFDC1 REL RELA RELB RHOA
SCRN2 SPDL1 SPECC1L SRC TBC1D24 TBCE TCEA1

Gene list: NFKBIA
